Organism: Homo sapiens
Source: Harmonizome dataset DisGeNET Gene-Disease Associations
Set type: disease
Association: gene-disease associations curated from genetic association studies
Measurement: genetic association by data aggregation from genome-wide association and other genetic association studies

Genes (11):
AGRP, ALB, ARTN, CD38, CELA3B, CLDN4, CSF2, IGF1, LAMC2, MPO, MUC5AC

Gene list: Severe Acute Malnutrition
Link: https://www.disgenet.org/browser/0/1/0/C4042945
